Organism: Homo sapiens
Source: DSigDB
Evidence: approved drug, PubChem bioassay activity

Targets (39):
- SIGMAR1 (sigma receptor chaperone 1): IC50 0.363 uM
- DRD4 (dopamine receptor D4): IC50 1.468 uM
- CYP2C19 (cytochrome P450 family 2 subfamily C member 19): IC50 6.3778 uM
- FYN (FYN proto-oncogene, Src family tyrosine kinase): IC50 5.05 uM
- HRH1 (histamine receptor H1): IC50 0.072 uM
- KCNH2 (potassium voltage-gated channel subfamily H member 2): IC50 0.0332 uM; IC50 0.03548 uM; IC50 0.0357 uM; IC50 0.0955 uM
- SLC6A2 (solute carrier family 6 member 2): IC50 1.551 uM
- CBX1 (chromobox 1): Potency 28.1838 uM
- ADRA2A (adrenoceptor alpha 2A): IC50 0.133 uM
- DRD1 (dopamine receptor D1): IC50 0.194 uM; Potency 2.8184 uM
- OPRK1 (opioid receptor kappa 1): IC50 2.49 uM
- HTR2C (5-hydroxytryptamine receptor 2C): IC50 0.044 uM
- DRD3 (dopamine receptor D3): IC50 0.00989 uM
- ESR1 (estrogen receptor 1): Ratio Potency (uM) 23.9145 uM; Potency 23.9145 uM
- HTR6 (5-hydroxytryptamine receptor 6): IC50 0.071 uM
- CHRM1 (cholinergic receptor muscarinic 1): IC50 0.00702 uM
- HRH2 (histamine receptor H2): IC50 0.95 uM
- CYP2D6 (cytochrome P450 family 2 subfamily D member 6 (gene/pseudogene)): IC50 1.7726 uM
- EGFR (epidermal growth factor receptor): IC50 2.947 uM
- ADRA2C (adrenoceptor alpha 2C): IC50 0.171 uM
- CYP1A2 (cytochrome P450 family 1 subfamily A member 2): IC50 9.3323 uM
- CHRM2 (cholinergic receptor muscarinic 2): IC50 0.106 uM
- ADRA1D (adrenoceptor alpha 1D): IC50 0.00589 uM
- PPARG (peroxisome proliferator activated receptor gamma)
- SLC6A3 (solute carrier family 6 member 3): IC50 2.376 uM
- HTR2A (5-hydroxytryptamine receptor 2A): IC50 0.00437 uM
- HTR1A (5-hydroxytryptamine receptor 1A)
- ADRA2B (adrenoceptor alpha 2B): IC50 0.38 uM
- CHRM3 (cholinergic receptor muscarinic 3): IC50 0.09 uM
- PPARD (peroxisome proliferator activated receptor delta): Potency 26.6011 uM
- PIM1 (Pim-1 proto-oncogene, serine/threonine kinase): IC50 6.89 uM
- HTR7 (5-hydroxytryptamine receptor 7): Ki 0.07 uM
- ATXN2 (ataxin 2): Potency 25.1189 uM
- HTR2B (5-hydroxytryptamine receptor 2B): IC50 0.129 uM
- CHRM5 (cholinergic receptor muscarinic 5): IC50 0.00925 uM
- DRD2 (dopamine receptor D2): IC50 0.035 uM
- SLC6A4 (solute carrier family 6 member 4): IC50 0.751 uM
- CHRM4 (cholinergic receptor muscarinic 4): IC50 0.08 uM
- TDP1 (tyrosyl-DNA phosphodiesterase 1): Potency 7.0795 uM; Potency 7.4993 uM; Potency 15.8489 uM

Compound: thioridazine
